MAPK/ERK signaling pathway (MAPK pathway)
Therapeutic Target Database, clinical trial target



Drugs by highest clinical status
Phase 2: REN-1654 (modulator)
